Set: abnormal circulating alanine transaminase level
Species: Mus musculus (genes given as human orthologs)
Database: Harmonizome dataset MPO Gene-Phenotype Associations
Description: aberrant concentration in the blood of the enzyme which transfers amino groups from l-alanine to 2-ketoglutarate, or the reverse (from l-glutamate to pyruvate); serum concentration is increased in viral hepatitis and myocardial infarction (Mammalian Phenotype Ontology, MP_0001573)
Link: http://www.informatics.jax.org/searches/Phat.cgi?id=MP:0001573
Set type: phenotype
Association: gene-phenotype associations from phenotyping studies of knockout mice
Measurement: association by various assays depending on phenotype

Genes (97):
- ABCB4 (ATP binding cassette subfamily B member 4)
- ACOX1 (acyl-CoA oxidase 1)
- ANK1 (ankyrin 1)
- ASL (argininosuccinate lyase)
- BBS5 (Bardet-Biedl syndrome 5)
- BCO1 (beta-carotene oxygenase 1)
- BCR (BCR activator of RhoGEF and GTPase)
- BHMT (betaine--homocysteine S-methyltransferase)
- BMAL1 (basic helix-loop-helix ARNT like 1)
- BPNT1 (3'(2'), 5'-bisphosphate nucleotidase 1)
- C3 (complement C3)
- C5AR2 (complement C5a receptor 2)
- CCR2 (C-C motif chemokine receptor 2)
- CEBPA (CCAAT enhancer binding protein alpha)
- CHD7 (chromodomain helicase DNA binding protein 7)
- CLEC4G (C-type lectin domain family 4 member G)
- CRH (corticotropin releasing hormone)
- CTH (cystathionine gamma-lyase)
- CYP1A1 (cytochrome P450 family 1 subfamily A member 1)
- DBN1 (drebrin 1)
- DDOST (dolichyl-diphosphooligosaccharide--protein glycosyltransferase non-catalytic subunit)
- DEGS1 (delta 4-desaturase, sphingolipid 1)
- DLG4 (discs large MAGUK scaffold protein 4)
- DNM1L (dynamin 1L)
- DUSP1 (dual specificity phosphatase 1)
- EGR1 (early growth response 1)
- ELK4 (ETS transcription factor ELK4)
- ENTPD5 (ectonucleoside triphosphate diphosphohydrolase 5)
- FAIM (Fas apoptotic inhibitory molecule)
- FASLG (Fas ligand)
- FCMR (Fc mu receptor)
- FFAR4 (free fatty acid receptor 4)
- FKRP (fukutin related protein)
- FOXN1 (forkhead box N1)
- G0S2 (G0/G1 switch 2)
- GCLM (glutamate-cysteine ligase modifier subunit)
- GLMP (glycosylated lysosomal membrane protein)
- GNA11 (G protein subunit alpha 11)
- GNMT (glycine N-methyltransferase)
- GSTA4 (glutathione S-transferase alpha 4)
- HADHA (hydroxyacyl-CoA dehydrogenase trifunctional multienzyme complex subunit alpha)
- HMOX1 (heme oxygenase 1)
- HNF1A (HNF1 homeobox A)
- IL22 (interleukin 22)
- IL27RA (interleukin 27 receptor subunit alpha)
- IRF1 (interferon regulatory factor 1)
- KPNA1 (karyopherin subunit alpha 1)
- LDHA (lactate dehydrogenase A)
- LDLR (low density lipoprotein receptor)
- LIF (LIF interleukin 6 family cytokine)
- LRIG1 (leucine rich repeats and immunoglobulin like domains 1)
- LTBP1 (latent transforming growth factor beta binding protein 1)
- MC4R (melanocortin 4 receptor)
- MIR122 (microRNA 122)
- MPV17 (mitochondrial inner membrane protein MPV17)
- MST1R (macrophage stimulating 1 receptor)
- MTA2 (metastasis associated 1 family member 2)
- MYD88 (MYD88 innate immune signal transduction adaptor)
- NCOA5 (nuclear receptor coactivator 5)
- NFE2L2 (NFE2 like bZIP transcription factor 2)
- NOS2 (nitric oxide synthase 2)
- NR0B2 (nuclear receptor subfamily 0 group B member 2)
- NR1H3 (nuclear receptor subfamily 1 group H member 3)
- NR1H4 (nuclear receptor subfamily 1 group H member 4)
- NR2C2 (nuclear receptor subfamily 2 group C member 2)
- OMA1 (OMA1 zinc metallopeptidase)
- PAFAH2 (platelet activating factor acetylhydrolase 2)
- PDE10A (phosphodiesterase 10A)
- PEX3 (peroxisomal biogenesis factor 3)
- PHF20 (PHD finger protein 20)
- PHYH (phytanoyl-CoA 2-hydroxylase)
- PILRA (paired immunoglobin like type 2 receptor alpha)
- PPARG (peroxisome proliferator activated receptor gamma)
- PRF1 (perforin 1)
- PROX1 (prospero homeobox 1)
- RHBDD3 (rhomboid domain containing 3)
- SIK3 (SIK family kinase 3)
- SLC16A1 (solute carrier family 16 member 1)
- SLC1A7 (solute carrier family 1 member 7)
- SLC25A21 (solute carrier family 25 member 21)
- SLC26A1 (solute carrier family 26 member 1)
- SLC38A10 (solute carrier family 38 member 10)
- SLC5A10 (solute carrier family 5 member 10)
- SLCO1B3 (solute carrier organic anion transporter family member 1B3)
- SRXN1 (sulfiredoxin 1)
- STAT6 (signal transducer and activator of transcription 6)
- TBC1D10A (TBC1 domain family member 10A)
- TGFB1 (transforming growth factor beta 1)
- TLR2 (toll like receptor 2)
- TLR4 (toll like receptor 4)
- TNFRSF1A (TNF receptor superfamily member 1A)
- TRAFD1 (TRAF-type zinc finger domain containing 1)
- TRIM27 (tripartite motif containing 27)
- UACA (uveal autoantigen with coiled-coil domains and ankyrin repeats)
- UNC93B1 (unc-93B1 regulator of TLR signaling)
- WHRN (whirlin)
- ZDHHC13 (zDHHC palmitoyltransferase 13)
